# pia mater

Organism: Mus musculus
Source: Alliance of Genome Resources curated wild-type expression
Aspect: anatomical structure

Genes expressed here (16):
- Agrn (agrin): (TS26, immunohistochemistry) PMID:11018052
- Aldh1a2 (aldehyde dehydrogenase family 1, subfamily A2): (TS28, RT-PCR) PMID:8797830
- Bmp7 (bone morphogenetic protein 7): (TS22, RNA in situ) PMID:25391964
- Cyp26b1 (cytochrome P450, family 26, subfamily b, polypeptide 1): (TS28, RNA in situ) PMID:11744378
- Dag1 (dystroglycan 1): (TS28, immunohistochemistry) PMID:15351499
- Fabp7 (fatty acid binding protein 7, brain): (TS28, RNA in situ) PMID:7956838
- Fktn (fukutin): (TS28, immunohistochemistry) PMID:15351499
- Gpx4 (glutathione peroxidase 4): (TS28, immunohistochemistry) PMID:16684775
- Igf2r (insulin-like growth factor 2 receptor): (TS25, RNA in situ) PMID:1319896
- Lrp10 (low-density lipoprotein receptor-related protein 10): (TS28, RNA in situ) PMID:11123907
- Map2 (microtubule-associated protein 2): (TS22, immunohistochemistry) PMID:12752375
- Nes (nestin): (TS22, immunohistochemistry) PMID:12752375
- Ntrk2 (neurotrophic tyrosine kinase, receptor, type 2): (TS28, RNA in situ) PMID:18760367
- Sparc (secreted acidic cysteine rich glycoprotein): (TS27, immunohistochemistry) PMID:18366138
- Synm (synemin, intermediate filament protein): (TS21, immunohistochemistry) PMID:16817202; (TS25, immunohistochemistry) PMID:16817202; 2 more
- Tjp1 (tight junction protein 1): (TS28, immunohistochemistry) PMID:8201022

Further genes annotated to more specific terms (35):
Sema6a, Col4a1, Ostf1, Emx2, Marcks, Flot2, Nrg1, Unc5b, Yap1, Efnb1, Maob, Cp, Col1a1, Col1a2, Lamc3, Grn, Lamc1, Vtn, Atp1a2, Pdgfc, Rgmb, Odr4, Col15a1, Mbp, Mtss2,
Ric8a, Gpx7, Neo1, Anxa7, Flot1, Arx, Nid2, Gjb2, Vim, Ccdc85c

Identifier: EMAPA:32663
Parent terms: part of leptomeninges
Child terms with annotated genes: spinal cord pia mater (4); brain pia mater (34)
